Organism: Mus musculus
Source: miEAA, GO Annotations indirect mature

microRNAs (65):
- mmu-let-7a-5p
- mmu-let-7b-5p
- mmu-miR-1187
- mmu-miR-1192
- mmu-miR-1198-5p
- mmu-miR-1264-3p
- mmu-miR-129-5p
- mmu-miR-146a-5p
- mmu-miR-155-5p
- mmu-miR-15a-5p
- mmu-miR-15b-5p
- mmu-miR-16-5p
- mmu-miR-17-5p
- mmu-miR-1906
- mmu-miR-1907
- mmu-miR-1928
- mmu-miR-195a-5p
- mmu-miR-1970
- mmu-miR-1a-3p
- mmu-miR-206-3p
- mmu-miR-221-3p
- mmu-miR-222-3p
- mmu-miR-24-3p
- mmu-miR-27a-3p
- mmu-miR-27b-3p
- mmu-miR-297a-5p
- mmu-miR-297b-5p
- mmu-miR-297c-5p
- mmu-miR-298-5p
- mmu-miR-301b-3p
- mmu-miR-30e-5p
- mmu-miR-322-5p
- mmu-miR-324-3p
- mmu-miR-329-3p
- mmu-miR-33-5p
- mmu-miR-340-5p
- mmu-miR-346-5p
- mmu-miR-3473c
- mmu-miR-34b-5p
- mmu-miR-362-3p
- mmu-miR-362-5p
- mmu-miR-377-3p
- mmu-miR-466a-5p
- mmu-miR-466d-5p
- mmu-miR-466e-5p
- mmu-miR-466f-3p
- mmu-miR-466i-3p
- mmu-miR-466i-5p
- mmu-miR-466k
- mmu-miR-466l-5p
- mmu-miR-466m-3p
- mmu-miR-466o-3p
- mmu-miR-466p-5p
- mmu-miR-495-3p
- mmu-miR-497a-5p
- mmu-miR-503-5p
- mmu-miR-511-3p
- mmu-miR-5112
- mmu-miR-599
- mmu-miR-675-3p
- mmu-miR-697
- mmu-miR-742-3p
- mmu-miR-758-3p
- mmu-miR-7b-5p
- mmu-miR-9-5p

microRNA set: nuclear retinoid X receptor binding (GO:0046965)
